Seen a psychiatrist for nerves/anxiety/tension/depression 2100
Homo sapiens, Enrichr library UK Biobank GWAS v1

Set type: genes mapped to variants associated with a trait
Resource: https://www.ukbiobank.ac.uk/tag/gwas/

Genes (22):
TRIM27, SCAND3, IER3, OR14J1, ZNF322, H3C4, TAFA5, H2BC13, HLA-DQA1, CYP21A2, UBD, LRP8, H2BC15, BHMT, TRIM26, SNX7, BTNL2, ZSCAN9, DCC, HLA-B, CNTN5, ZNF184
